Organism: Homo sapiens
Source: Enrichr library Rummagene signatures
Set type: gene sets mined from supplementary tables of open-access papers
Resource: https://rummagene.com/

Labelled up (1923):
AADAT, ABCA12, ABCB9, ABCG2, ABHD12B, ABHD2, ABHD3, ACAT2, ACOT8, ACP5, ACSL6, ACSS3, ADAD1, ADAMTS9, ADAMTSL4, ADARB1, ADD3, ADGRF5, ADGRG1, ADGRG2, ADM, ADORA2B, ADPRH, ADRB2, AEN,
AFAP1L2, AFF4, AGGF1, AGR2, AGRN, AHCY, AIF1L, AK5, AKAP17A, AKAP17BP, AKAP8, AKNAD1, AKR1B10, AKR1B15, AKTIP, ALDH1A3, ALDH4A1, ALDH5A1, ALKBH5, ALOX12, ALOX5, ALPG, ALPI, ALPP, AMIGO2,
AMN1, ANGPTL4, ANGPTL7, ANK1, ANKLE1, ANKLE2, ANKRA2, ANKRD10, ANKRD13C, ANKRD2, ANKRD37, ANKRD39, ANTXR1, ANXA1, ANXA2R, ANXA3, AP1M2, AP1S2, AP1S3, AP3B2, APLP2, APOBEC3B, APOBEC3D, APOBEC3F, APOBEC3G,
APOBEC3H, APOC1, APOD, APRT, AQP1, AQP11, AQP3, ARC, AREG, ARG2, ARHGAP26, ARHGAP44, ARHGAP6, ARHGDIB, ARHGEF19, ARHGEF26, ARHGEF3, ARIH2, ARL14, ARMC2, ARMC8, ARMCX2, ARRB1, ARRDC2, ARRDC4,
ARSI, ASB3, ASB5, ASF1B, ASPA, ASPHD1, ASPHD2, ASTN2, ASXL1, ATAD2, ATF3, ATF5, ATF7IP2, ATG101, ATG16L2, ATG7, ATOH8, ATP11B, ATP13A2, ATP13A3, ATP1A1, ATP4B, ATP5MG, ATP5MGL, ATP6V0A2,
ATP6V0A4, ATP6V0B, ATP6V0C, ATP6V1C2, ATP6V1D, ATP6V1E1, ATP7B, ATP8B1, ATP8B2, ATP8B3, AUNIP, B3GALNT1, B4GALT6, B9D2, BAIAP2L1, BATF3, BBIP1, BBS9, BCAT1, BCL10, BCL2L1, BCL3, BDNF, BEND6, BEST2,
BEX1, BEX2, BHLHE40, BICD1, BICDL1, BIK, BIRC3, BLNK, BMP2K, BMP8A, BMP8B, BOLA1, BPGM, BPTF, BRCA2, BRDT, BRMS1L, BROX, BSPRY, BST2, BTBD10, BTG2, BTG3, BTG4, BUB1B-PAK6,
BYSL, C2CD3, C5AR1, C8G, CA2, CA9, CABYR, CADM1, CALB1, CALHM3, CALML3, CAMK2B, CAMKMT, CAMTA1, CAND2, CANT1, CAPRIN2, CAPSL, CARD9, CARHSP1, CATSPERD, CAVIN4, CBS, CCDC149, CCDC15,
CCDC186, CCDC51, CCDC8, CCDC82, CCDC88C, CCK, CCL20, CCL26, CCL5, CCN2, CCNA1, CCND1, CCND2, CCNE1, CCNE2, CCNO, CCR7, CD36, CD44, CD52, CD59, CD70, CD82, CDC20B, CDC23,
CDC25A, CDC42EP5, CDC45, CDC6, CDC7, CDCP1, CDH1, CDH10, CDH11, CDH16, CDH3, CDIP1, CDK5R1, CDK6, CDKN1A, CDKN2D, CDO1, CDT1, CEACAM1, CEACAM21, CEACAM5, CEACAM6, CEACAM7, CELF2, CEMIP2,
CENPN, CENPU, CEP19, CEP76, CES2, CES3, CFAP119, CFAP184, CFAP20, CFAP251, CFAP58, CFAP92, CFAP95, CFD, CHAC2, CHAF1A, CHAF1B, CHCHD7, CHD2, CHD5, CHGB, CHMP4C, CHMP7, CHRNA9, CHST11,
CHST13, CHST15, CHST2, CHST7, CIDEA, CILP2, CISD2, CKAP2, CKM, CLCA2, CLDN1, CLDN11, CLDN23, CLDN3, CLDN4, CLDN6, CLDN7, CLEC16A, CLEC2L, CLGN, CLIC3, CLN8, CLP1, CLPB, CLPTM1L,
CLTB, CLTRN, CLU, CMPK2, CMTM4, CMTM7, CNGB1, CNN3, CNOT1, CNOT3, CNTLN, COBL, COBLL1, COCH, COG1, COL13A1, COL14A1, COL18A1, COL1A1, COL1A2, COL27A1, COL4A1, COL4A4, COL6A3, COL8A2,
COL9A2, COL9A3, COMP, COQ10A, CORO6, COX17, COX7A1, COX8C, CPA4, CPEB4, CPLX1, CPT1C, CRABP2, CRACD, CRACR2B, CREB3L2, CRELD2, CRH, CRIP1, CRISP2, CROT, CRP, CRY1, CRYBG2, CSAD,
CSGALNACT1, CSPG5, CSRNP1, CSRP2, CST6, CTCFL, CTH, CTHRC1, CTNNBIP1, CTNS, CTSL, CTSV, CTTNBP2NL, CTXN1, CUL4A, CUX2, CXADR, CXCL1, CXCL14, CXCL16, CXCL2, CXCL3, CXCL5, CXCL6, CYB5R2,
CYFIP2, CYGB, CYP24A1, CYP26A1, CYP26B1, CYP27B1, CYP2C18, CYP2C19, CYP2C9, CYP3A43, CYP3A5, CYP4B1, CYP4F3, CYSRT1, CYSTM1, DACT1, DAPK1, DAW1, DAZ1, DAZ2, DAZ3, DAZ4, DAZL, DCAF12L1, DCAF12L2,
DCAF4, DCAF4L1, DCAF4L2, DCLK1, DCLRE1B, DCP2, DCUN1D1, DDAH1, DDB2, DDC, DDIAS, DDR2, DDX27, DDX4, DDX43, DDX50, DDX54, DEDD2, DENND2A, DENND2C, DENND2D, DENND3, DEPDC7, DEPP1, DGAT1,
DHRS2, DHRS9, DHTKD1, DIDO1, DIP2A, DIP2C, DIPK2A, DISP2, DLL1, DMKN, DMRT1, DMRTB1, DNAAF3, DNAH5, DNAI3, DNAJA4, DNAJB9, DNAJC10, DNAJC18, DNAJC6, DNALI1, DND1, DNER, DNM3, DNMT1,
DOCK1, DOCK8, DOCK9, DONSON, DPEP3, DPP4, DPYSL4, DQX1, DRAM1, DRAXIN, DRC9, DSCC1, DSN1, DSP, DTL, DUOXA1, DUSP14, DUSP4, DUSP5, DUSP6, DYNC1H1, DYNLL2, E2F1, E2F7, E2F8,
EARS2, EBI3, ECM1, EDIL3, EDNRB, EFEMP2, EGFLAM, EGLN3, EGR1, EGR2, EGR3, EGR4, EHD1, EHF, EIF2AK3, EIF2B2, EIF5A2, ELAPOR1, ELF3, ELF4, ELL3, ELOVL7, EML6, EMP2, EMSY,
ENAH, ENC1, ENO2, EOMES, EPB41L1, EPB41L4B, EPB41L5, EPC1, EPCAM, EPHA2, EPN3, EPOR, EPPK1, EPS15L1, EPSTI1, ERAP1, ERBB3, ERCC1, ERCC6, EREG, ERFE, ERG, ERLEC1, ERLIN2, ERN1,
ERO1B, ESCO2, ESPN, ESR1, ESRP1, ESRP2, ESYT2, ESYT3, ETV1, ETV4, ETV5, ETV6, EVI2B, EXO1, EXO5, EXOC3, EXOC6, EXOC6B, F2RL1, F2RL2, F3, FABP3, FABP4, FAM107A, FAM107B,
FAM111A, FAM13C, FAM169A, FAM177A1, FAM219A, FAM241B, FAM3C, FAM50B, FANCA, FANCM, FAS, FAT1, FBLN2, FBN2, FBXL18, FBXL5, FBXO2, FBXO22, FBXO6, FCHSD2, FCMR, FCRLA, FDX1, FDXACB1, FDXR,
FEN1, FEZ2, FGD6, FGFR1, FGFR2, FGFR3, FGR, FHAD1, FHL1, FHL2, FIBCD1, FKBP11, FKBP1B, FKBP2, FLNC, FLRT2, FMN2, FMR1NB, FN1, FN3KRP, FNBP1, FNDC3B, FOLR1, FOLR2, FOLR3,
FOS, FOSB, FOSL1, FOSL2, FOXA2, FOXG1, FOXL2, FOXO6, FOXQ1, FRAS1, FRMD5, FRMD8, FRMD8P1, FST, FSTL3, FUCA1, FXYD3, FXYD5, FXYD7, FYN, FZD1, FZD5, G0S2, GAB2, GAB4,
GABBR2, GAD1, GADD45A, GAL3ST4, GALE, GALNT10, GALNT12, GALNT3, GALR2, GAN, GARIN5A, GAS7, GCH1, GCHFR, GCNT3, GDF15, GDPD3, GDPD5, GEM, GEMIN4, GET4, GFPT2, GGA2, GIGYF2, GINS2,
GINS4, GIPC2, GIT1, GIT2, GJA1, GJA3, GJB2, GJB3, GJB5, GKAP1, GKN1, GLA, GLB1L3, GLDC, GLE1, GLI3, GLIS3, GLRB, GLS2, GLTP, GMPR, GNA15, GNAS, GNGT2, GOLT1A,
GORASP2, GOSR2, GPAT2, GPER1, GPLD1, GPN3, GPR107, GPR160, GPR161, GPR176, GPR75-ASB3, GPR87, GPRC5A, GPRC5B, GPT2, GPX2, GPX3, GPX7, GRAMD1C, GRAMD2B, GRB14, GREM1, GRHL1, GRHL3, GSG1,
GTF2F1, GTPBP1, GTSF1, H1-2, H2AC25, H2AC4, H2AC8, H2BC11, H2BC13, H2BC5, H3C13, H3C14, H3C15, H3C2, HAL, HAMP, HAS2, HAS3, HAUS8, HBEGF, HCLS1, HDAC8, HDAC9, HDHD3, HELLS,
HENMT1, HERC4, HES2, HES6, HEXB, HEY1, HHEX, HILPDA, HIP1R, HKDC1, HM13, HMGA1, HMGA2, HMMR, HMOX2, HMX2, HNMT, HOGA1, HOOK1, HOPX, HORMAD1, HOXD13, HP1BP3, HPCAL1, HPD,
HPS5, HRH1, HS3ST1, HS6ST2, HSD17B1, HSD17B12, HSD17B2, HSD17B3, HSD17B6, HSF2BP, HSF5, HSPA12A, HSPA13, HSPA14, HSPA4L, HSPB7, HSPB8, HUS1, HYI, ICAM1, ICAM4, ICE2, IDS, IER2, IER3,
IER5, IFI27, IFI27L1, IFI27L2, IFI30, IFIH1, IFIT1, IFIT1B, IFIT2, IFIT3, IGDCC4, IGFBP3, IGFBP7, IGFL2, IGFL3, IGFL4, IGFLR1, IGSF10, IGSF9, IL11, IL12RB2, IL13RA2, IL17D, IL17RB, IL1A,
IL1B, IL1RAP, IL21R, IL4R, IL6, IL7R, INA, INAVA, ING2, ING3, INKA2, INO80C, INPP4B, INPP5D, INPP5F, INTS4, INTS6L, IQGAP2, IRAK2, IRF7, ISCU, ISG15, ISG20, ISOC1, ISYNA1,
ITCH, ITGA2, ITGA6, ITGA7, ITGAM, ITGB2, ITGB5, ITGB8, ITGBL1, ITPRID2, IZUMO4, JAG1, JCAD, JPH1, JPH4, JPT1, JUN, JUND, JUP, KCNC4, KCNG1, KCNG3, KCNH2, KCNJ15, KCNK1,
KCNK15, KCNK2, KCNK3, KCNK6, KCNQ4, KCNV2, KCTD1, KDELR3, KDM7A, KDSR, KIAA1217, KIF16B, KIF26A, KIF5C, KIN, KISS1R, KL, KLC1, KLF2, KLF3, KLF4, KLF5, KLF9, KLHDC7A, KLHL23,
KLHL34, KLHL5, KLHL7, KLK10, KLRG2, KMT2A, KMT5B, KNTC1, KPTN, KRT13, KRT14, KRT15, KRT17, KRT18, KRT19, KRT23, KRT33A, KRT4, KRT6A, KRT6B, KRT6C, KRT80, KSR1, KYAT1, LACC1,
LAGE3, LAMA1, LAMA2, LAMA3, LAMA4, LAMA5, LAMB3, LAMP3, LAPTM5, LARP1B, LAT2, LAYN, LBH, LCE1B, LCE1C, LCE1E, LCN15, LCN2, LEF1, LEFTY1, LEP, LETM2, LGALSL, LGI4, LGMN,
LHX2, LIF, LIFR, LIMA1, LIN7B, LIPG, LMBR1, LMCD1, LMTK3, LNX1, LONRF3, LOXL4, LRATD1, LRATD2, LRCH4, LRRC1, LRTOMT, LRWD1, LSR, LTBP1, LTBP2, LTBP3, LY6D, LY6K, LY75,
LY75-CD302, LY96, LYPD6, LYRM1, MAB21L2, MACF1, MAD1L1, MAEL, MAFF, MAGEA1, MAGEA10, MAGEA11, MAGEA12, MAGEA2, MAGEA2B, MAGEA3, MAGEA4, MAGEA6, MAGEA8, MAGEA9, MAGEA9B, MAGEB1, MAGEB2, MAGEB4, MAGEC2,
MAL2, MALL, MAN1C1, MAOB, MAP1LC3B, MAP1LC3B2, MAP2K1, MAP2K3, MAP3K7CL, MAP3K9, MAP6D1, MAP7, MAP7D2, MAP9, MAPK13, MAST4, MATN3, MB, MBD3L2, MBD3L2B, MBD3L3, MBD3L4, MBD3L5, MBOAT1, MCM10,
MCM2, MCM3, MCM3AP, MCM4, MCM5, MCM8, MCOLN3, MDFIC, MDM2, ME3, MEA1, MED24, MEIG1, MEIOB, MELTF, MERTK, MESP1, MET, METTL21A, MEX3B, MFAP1, MFAP2, MGAT4A, MGLL, MGP,
MICA, MICAL2, MICAL3, MICALL1, MICALL2, MICB, MISP, MKX, MLH1, MMP1, MMP12, MMP19, MND1, MORC4, MPHOSPH8, MREG, MRGPRF, MROH1, MROH2A, MRPL33, MRPS6, MSANTD3, MSH6, MSI2, MSX1,
MTARC1, MTBP, MTFR2, MTHFD1L, MTHFD2L, MUC1, MUC5AC, MX1, MX2, MXD1, MYBL1, MYL2, MYLK, MYO10, MYO16, MYO1B, MYO1D, MYO1G, MYO5A, MYO5B, MYO5C, MYORG, N4BP1, NAA38, NACC2,
NADK2, NAGK, NAMPT, NANP, NANS, NARF, NATD1, NCEH1, NCF2, NCLN, NDE1, NDFIP2, NDRG1, NDST2, NDUFAF8, NEDD4L, NEFH, NEFL, NEFM, NELFE, NEO1, NEU1, NEURL2, NFATC1, NFE2L3,
NFKB2, NFKBIE, NFKBIZ, NFYA, NGEF, NHLH2, NHSL1, NIBAN2, NID1, NID2, NINJ2, NINL, NIPA1, NIPSNAP3A, NIPSNAP3B, NKAIN4, NKAPL, NKX2-3, NKX3-1, NLGN4X, NLGN4Y, NLRP1, NMB, NMNAT2, NNAT,
NOCT, NOL4L, NOL6, NOS3, NPAS2, NPC1, NPR2, NPTX2, NPW, NPY1R, NR4A2, NR4A3, NRG1, NRGN, NRIP3, NSD1, NT5DC3, NUAK1, NUDT1, NUDT15, NUP153, NUP50, NUP58, NUP62CL, NUP98,
NXT2, OAS3, OASL, ODF2, OGDH, OGFOD2, OLAH, OLFM1, OOEP, OPTN, ORAI1, ORC6, ORM1, ORM2, ORMDL2, OSBPL3, OSMR, OSR2, OTP, OTUD1, OTUD7A, OTULIN, OTULINL, OXTR, P4HB,
PADI3, PADI4, PAG1, PAK6, PALM2AKAP2, PANX1, PAPLN, PAPPA, PARD6A, PARD6B, PARP12, PARVA, PASK, PBX1, PBX4, PCDH1, PCDH7, PCED1A, PCGF5, PCGF6, PCNA, PCOLCE2, PDCD1LG2, PDE4A, PDE4C,
PDE4D, PDE8A, PDE8B, PDGFA, PDGFRA, PDIA4, PDP1, PDS5A, PDXK, PDZK1, PDZK1P1, PEAR1, PECAM1, PELI3, PENK, PER3, PEX13, PFKFB2, PFKFB4, PFKP, PGF, PGM3, PHC3, PHLDA1, PHLDA2,
PHLPP1, PHPT1, PHTF2, PI4K2A, PID1, PIDD1, PIK3CD, PITPNC1, PKNOX2, PKP2, PLA2G4C, PLAAT1, PLAAT3, PLAT, PLCB4, PLCL2, PLCXD2, PLCXD3, PLD1, PLEKHA6, PLEKHA8, PLEKHA8P1, PLIN2, PLIN3, PLK2,
PLK3, PLLP, PLOD2, PLPP2, PLPP5, PLS1, PLTP, PMAIP1, PMEPA1, PMS1, PNLDC1, PNMA2, PNMA8A, PODXL, POLB, POLD3, POLE2, POLR2A, PON3, POR, PORCN, POSTN, POU2AF1, PPA2, PPFIBP1,
PPM1D, PPM1K, PPME1, PPP1R14A, PPP1R14C, PPP1R1B, PPP2R2D, PPP4R3B, PRAG1, PRAP1, PRDM15, PREPL, PREX1, PRICKLE1, PRICKLE2, PRKAA2, PRKACA, PRKAR2B, PRKCH, PRKCZ, PRMT3, PRODH, PROM1, PROM2, PROSER2,
PRRG4, PRSS1, PRSS16, PRSS2, PRSS21, PRSS3, PRSS3P2, PRXL2A, PSCA, PSD3, PSG1, PSG3, PSG4, PSG6, PSG7, PSG8, PSG9, PSMC3IP, PSTK, PSTPIP2, PTBP3, PTDSS2, PTGDS, PTGER4, PTGES,
PTGIS, PTGS1, PTGS2, PTH2R, PTK2, PTP4A3, PTPN1, PTPN2, PTPRE, PTPRF, PTPRG, PTPRR, PTTG1IP, PTX3, PURB, PVR, PXYLP1, RAB11FIP3, RAB27B, RAB38, RAB3B, RAB3IP, RAB5C, RABIF, RAD18,
RAD51, RAD51C, RAD54B, RAD9B, RALGAPB, RARRES1, RASA4, RASA4B, RASD1, RASEF, RASGEF1A, RASGRF1, RASGRP2, RASSF5, RAVER2, RBBP6, RBBP8, RBKS, RBM11, RBM24, RBM25, RBM33, RBM34, RBM38, RBM47,
RBP1, RBP4, RBP7, RBPMS2, RCN3, RCOR3, RDH10, RECQL4, REEP1, RELB, RER1, RERG, RFC2, RFC4, RFC5, RFK, RFLNA, RFNG, RGCC, RGS10, RGS16, RGS2, RGS20, RGS9BP, RHBDF1,
RHCE, RHD, RHEB, RHEBL1, RHOF, RHPN2, RHPN2P1, RIC1, RIGI, RIMS2, RMI2, RNASET2, RND3, RNF103, RNF128, RNF144B, RNF157, RNF17, RNF19B, RNF213, RNF24, RNFT2, RNLS, ROPN1L, RPH3AL,
RPL39L, RPP25, RPS6KA2, RRAD, RRBP1, RRM2B, RRP12, RTTN, RUNDC3B, RUNX1, RUNX3, RUSC1, RYR1, S100A10, S100A14, S100A3, S100A4, S100A8, S100A9, S1PR4, SAA4, SACK1D, SACK1F, SAMD4A, SAMHD1,
SAT1, SBSPON, SCARA3, SCG5, SCHIP1, SCIN, SCLT1, SCN2A, SCN3B, SCN4B, SCNN1B, SCNN1G, SDR16C5, SEC11C, SEC23IP, SEC24A, SEC61A2, SECISBP2, SELENOM, SENP5, SENP6, SERPINA1, SERPINB3, SERPINB4, SERPINB5,
SERPINB7, SERPIND1, SERPINE1, SERPINE2, SERPINF1, SERPINI1, SERTAD1, SERTAD4, SETD3, SETX, SFI1, SFN, SFRP4, SGK1, SGMS2, SH2D2A, SH2D4A, SH2D5, SH3BP4, SH3PXD2A, SH3RF1, SH3TC2, SHB, SHC4, SHOC1,
SHROOM2, SHROOM3, SIDT2, SIPA1L1, SIX1, SIX2, SKIL, SLBP, SLC10A4, SLC12A2, SLC12A6, SLC12A7, SLC14A1, SLC17A9, SLC1A3, SLC20A1, SLC22A1, SLC22A5, SLC25A18, SLC25A19, SLC25A21, SLC25A31, SLC25A4, SLC25A45, SLC25A51,
SLC25A52, SLC2A5, SLC2A6, SLC30A1, SLC31A1, SLC31A2, SLC35D3, SLC35E1, SLC35E3, SLC35E4, SLC35G2, SLC38A4, SLC39A14, SLC39A6, SLC39A8, SLC40A1, SLC41A1, SLC44A5, SLC45A4, SLC46A1, SLC48A1, SLC4A11, SLC52A1, SLC52A2, SLC5A3,
SLC60A1, SLC60A2, SLC66A1, SLC75A1, SLC7A2, SLC7A6, SLC7A7, SLCO4A1, SLF2, SLFN11, SLFN13, SLIT2, SMAD3, SMAGP, SMARCA1, SMCO4, SMOX, SMTN, SMU1, SNAI3, SNAP47, SNAPC5, SNRK, SNRNP25, SNRPC,
SNX10, SNX24, SNX5, SOCS1, SOCS3, SOCS6, SOD2, SORBS1, SOST, SOX15, SOX30, SOX7, SP2, SPAG1, SPARC, SPATA13, SPATA18, SPECC1, SPHK1, SPINK1, SPINK2, SPINT1, SPINT2, SPRED1, SPRED2,
SPRY1, SPRY4, SPTBN1, SPTLC1, SPTLC2, SPX, SQOR, SRGN, SRSF8, SSR3, SSU72, SSX1, SSX2, SSX2B, SSX3, SSX4, SSX4B, SSX5, SSX6P, SSX7, SSX8P, SSX9P, ST18, ST3GAL5, ST3GAL6,
ST6GALNAC1, STAG3, STAMBPL1, STARD10, STARD4, STAT1, STAT3, STAT4, STC1, STC2, STEAP1, STEAP1B, STEAP4, STIL, STING1, STK39, STK4, STMN2, STMN3, STX4, STYK1, SUGCT, SULF2, SUN1, SUN3,
SUSD1, SUSD3, SUSD6, SVBP, SVEP1, SVIP, SYCP2, SYCP3, SYNE1, SYNE3, SYNGR1, SYNGR2, SYNGR3, SYNJ1, SYNPO2, SYT11, SYTL1, SYTL2, TAB3, TACC1, TACC2, TAF5, TAF5L, TAP1, TAX1BP3,
TBC1D12, TC2N, TCEAL7, TCERG1L, TCF19, TCF3, TCHH, TCP11L1, TDRD12, TDRD6, TDRD9, TDRKH, TEAD1, TEAD3, TEK, TENT5A, TERF2, TEX11, TEX14, TEX15, TEX30, TFAP2C, TFDP1, TFDP3, TFEC,
TFPI2, TFPT, TGFA, TGFB2, TGFBR1, TGFBR2, TGIF1, TGM2, TGM4, THAP2, THBS2, THEM6, THSD4, THY1, TIAM1, TIGAR, TIMP1, TIMP4, TJP2, TKTL1, TLE4, TLNRD1, TLR2, TLR4, TM7SF2,
TM7SF3, TMC5, TMC6, TMC7, TMCC3, TMEFF2, TMEM139, TMEM144, TMEM147, TMEM156, TMEM158, TMEM184B, TMEM200B, TMEM201, TMEM204, TMEM205, TMEM220, TMEM270, TMEM40, TMEM45A, TMEM50B, TMEM51, TMEM67, TMEM68, TMEM74,
TMEM88, TMEM91, TMTC3, TMX3, TNFAIP3, TNFAIP8, TNFRSF10A, TNFRSF10B, TNFRSF10C, TNFRSF10D, TNFRSF11A, TNFRSF1B, TNFRSF21, TNFSF9, TNIP1, TNNC2, TNRC18, TOMT, TONSL, TOP1, TOR1B, TOX2, TP53INP1, TP63, TPBG,
TPD52, TRAF5, TRAK1, TREM2, TRIAP1, TRIB2, TRIM2, TRIM3, TRIM36, TRIM39, TRIM43, TRIM43B, TRIM49, TRIM49B, TRIM49C, TRIM49D1, TRIM49D2, TRIM50, TRIM51, TRIM51G, TRIM55, TRIM64, TRIM64B, TRIM64C, TRIM77,
TRIM8, TRIML2, TRMT6, TRPC4, TSC22D1, TSGA10, TSLP, TSPAN1, TSPAN12, TSPAN13, TSPAN14, TSPAN15, TSPAN2, TSPAN5, TSPAN6, TSPYL1, TSPYL5, TSPYL6, TST, TTC39A, TUB, TUBA3C, TUBA3D, TUBB2A, TUBB2B,
TUFT1, TUSC2, TXK, TXLNA, TYRP1, UAP1, UBA6, UBALD2, UBASH3B, UBR4, UBR5, UBTD1, UBXN8, UCHL1, UCHL3, UCK2, UCP2, UGCG, UHRF1, ULBP1, ULBP2, ULBP3, ULK4, UNC13A, UNC5B,
UNC80, UNG, UPP1, USP15, USP36, USP48, UTS2, VAMP2, VAMP5, VCAN, VDR, VMP1, VPS8, VWCE, WDHD1, WDR33, WDR72, WDR76, WFDC2, WFS1, WNT5A, WTIP, WWC1, WWTR1, XDH,
XK, XPC, YEATS2, YJEFN3, YKT6, YPEL3, ZBTB11, ZBTB24, ZBTB5, ZC3H12C, ZC3HAV1, ZCCHC10, ZCCHC3, ZDHHC11, ZDHHC11B, ZDHHC2, ZDHHC23, ZFAND2A, ZFAND6, ZFP42, ZFP64, ZFYVE16, ZFYVE28, ZGRF1, ZIC2,
ZIK1, ZKSCAN7, ZMAT1, ZNF143, ZNF22, ZNF235, ZNF274, ZNF335, ZNF341, ZNF365, ZNF473, ZNF488, ZNF607, ZNF672, ZNF696, ZNF750, ZNF764, ZNF804A, ZNF846, ZNF852, ZNF880, ZNRF2, ZSCAN4

Gene list: PMC4587865-13148 2015 138 MOESM1 ESM.xlsx-MCF12A UP-Gene Symbol
Study: PMC4587865
